Curated Gene Ontology annotations of one organism
Evidence codes: ISS sequence or structural similarity

glycerol metabolic process (biological process, GO:0006071)
- glpK (Glycerol kinase): involved in, ISS

glycerol kinase activity (molecular function, GO:0004370)
- glpK: enables, ISS

protein homodimerization activity (molecular function, GO:0042803)
- hemF (Oxygen-dependent coproporphyrinogen-III oxidase): enables, ISS

transaldolase activity (molecular function, GO:0004801)
- tal (Transaldolase): enables, ISS

Organism: Shewanella sp. W3-18-1
